regulation of recycling endosome localization within postsynapse
Mus musculus, Gene Ontology annotations

Any process that modulates the frequency, rate or extent of transport or maintenance of location of a postsynaptic recycling endosome within the postsynapse.

Identifier: GO:0099158
Parent terms: is a regulation of intracellular transport; is a regulation of synaptic vesicle recycling
Regulates: regulates synaptic vesicle recycling via endosome
Aspect: biological process
Evidence codes: IBA biological aspect of ancestor; ISO sequence orthology

Genes annotated directly (1):
- Gripap1 (GRIP1 associated protein 1): involved in, IBA; ISO
